congenital nongoitrous hypothyroidism 1
Xenopus laevis, Alliance of Genome Resources disease annotations

A congenital hypothyroidism that has material basis in mutation in the TSHR gene on chromosome 14q31.

Identifier: DOID:0070126
Synonyms: CHNG1; HYPOTHYROIDISM DUE TO TSH RECEPTOR MUTATIONS; Hypothyroidism, Nonautoimmune
Parent terms: is a autosomal recessive disease; is a Congenital Nongoitrous Hypothyroidism
Evidence codes: IEA electronic annotation

Associated genes (2):
- tshr.L (thyroid stimulating hormone receptor L homeolog): implicated via orthology, IEA based on TSHR (Hsa)
- tshr.S (thyroid stimulating hormone receptor S homeolog): implicated via orthology, IEA based on TSHR (Hsa)
